Organism: Homo sapiens
Source: Gene Ontology annotations
Aspect: cellular component
Evidence codes: IBA biological aspect of ancestor

Genes annotated directly (1):
- PRPF18 (pre-mRNA processing factor 18): part of, IBA

GO term: U2-type post-spliceosomal complex
A spliceosomal complex that is formed following the second splicing event and contains the spliced product, the excised intron, and three snRNPs, U5, U2 and U6.
Identifier: GO:0071021
Synonyms: major post-spliceosomal complex
Parent terms: is a U2-type spliceosomal complex; is a post-spliceosomal complex
